GO term: xanthine oxidase activity
Species: Homo sapiens
Database: Gene Ontology annotations
Description: Catalysis of the reaction: xanthine + H2O + O2 = urate + H2O2.
Identifier: GO:0004855
Parent terms: is a oxidoreductase activity, acting on CH or CH2 groups, oxygen as acceptor
Aspect: molecular function
Evidence codes: IDA direct assay; IEA electronic annotation

Genes annotated directly (1):
- XDH (xanthine dehydrogenase): enables, IDA PMID:17301077; IDA PMID:8670112; IEA
